Organism: Mus musculus
Source: Gene Ontology annotations
Aspect: biological process
Evidence codes: IMP mutant phenotype

Genes annotated directly (1):
- Fam3d (FAM3 metabolism regulating signaling molecule D): acts upstream of or within, IMP PMID:29853563

GO term: positive regulation of macrophage antigen processing and presentation
Any process that activates or increases the frequency, rate, or extent of macrophage antigen processing and presentation.
Identifier: GO:0002618
Synonyms: up regulation of macrophage antigen processing and presentation; up-regulation of macrophage antigen processing and presentation; upregulation of macrophage antigen processing and presentation
Parent terms: is a positive regulation of antigen processing and presentation; is a regulation of macrophage antigen processing and presentation
Regulates: positively regulates macrophage antigen processing and presentation
